Disease: nutritional deficiency disease
Species: Rattus norvegicus
Database: Rat Genome Database disease ontology annotations
Description: A nutrition disease that is characterized by deficiency of a nutritional element, such as a vitamin, mineral, carbohydrate, protein, fat, or general energy content.
Identifier: DOID:5113
Synonyms: deficiency disease; deficiency diseases
Parent terms: is a Malnutrition
Child terms with annotated genes: Keshan disease (3); biotin deficiency (1); primary hypomagnesemia (13); iron deficiency anemia (40); protein-energy malnutrition (5); Zinc Deficiency (7); Avitaminosis (153); Protein Deficiency (10); Potassium Deficiency (2)
Evidence codes: IEP expression pattern; ISO sequence orthology

Genes annotated directly (3):
- Ccs (copper chaperone for superoxide dismutase): ISO from CTD PMID:12514262
- Cp (ceruloplasmin): ISO from CTD PMID:12514262
- Sod1 (superoxide dismutase 1): IEP PMID:15337829; ISO from CTD PMID:12514262

Further genes annotated to more specific terms (211):
mt-Cytb, Trpm6, F12, Cyp2c11, Casp1, Prdx1, Wdr72, Apoe, Qprt, Ahcy, Crp, Ca14, Bmp4, Srd5a3, Dhcr7, Rbp4, Hmgcr, G6pd, Cyp1a2, Gpx1, Cblif, Ccn6, Rragd, Polg, Ccl2,
Pon1, Dyrk1a, Cst3, Mmachc, Snrnp200, Ireb2, Nr4a2, F2, Apoa1, Alpl, Cxcl6, Tmprss6, Egf, Atp6v0a4, Mbd2, Cyp27b1, Lrba, Fgf23, Pth1r, Agt, Slc39a4, Cyp19a1, Calr, Sox5, Cyp24a1,
Mybpc3, Timp1, F7, Gldc, Tenm4, Ttpa, Bco1, Slc34a3, Casr, Unc93b1, Slc19a2, Tsen54, Pkhd1, Phex, Tcn2, Cth, Cbs, Cyp2c6, Pomc, Krtap10-1, Col17a1, Mepe, Amn, Cldn19, Fah,
Nadsyn1, Cfl1, Agxt, Icam1, Parp1, Lipc, Itga2, Il6, Dmp1, Cyp2r1, Vcam1, Grin2a, Echs1, Abcb11, Baat, Vdr<em2Thka>, Tln1, Slc30a3, Pla2g6, Dnmt3l, Fbn1, Cd40lg, Fut2, Ctns, Lrp2,
Mb, Gfap, Kat5, Ocrl, Cyp3a2, Nsf, Per3, Gsr, Cnnm2, Tbce, Apob, Il1b, Fam20c, Trpm7, Cat, Tars2, Dnmt1, Enpp1, Slc11a2, Grin2b, Hamp, Gatm, Cubn, Mtr, Avp,
Tf, Gnmt, Serpina1, Mmp9, Gria1, Hlcs, Dstyk, Abcd4, Des, Slc46a1, Rnu6atac, Mthfr, Slfn14, Retn, Hfe, Slc4a1, Mmadhc, Lrat, Pycard, Tfrc, Thap11, Ca2, Insr, C1qa, Fn1,
Cyp4a2, Alb, Igf1, Aire, Btd, Insig2, Hp, F10, Pten, Cd40, Ptgs2, Cyp27b1<em1Thka>, Fxyd2, Gpx3, Cox4i1, Gc, Nppb, Cxcl1, Atp1a1, F8, Tkt, Cxcl3, Ercc6, Gnb2, Vdr<em1Thka>,
Dgat1, Hcfc1, Atp7a, Sod2, Kras, Ldlr, Bche, Vdr, Cryba1, Mtrr, Cdk13, Slc34a1, Dhfr, Cyp26a1, Atp1a2, Arx, Mpo, Cyp1a1, Bglap, Slc30a2, Sult2a1, Tgm1, Ngf, Pth, Ednra,
Lmbrd1, Ptpn11, Srebf2, Fos, Slc39a13, Clcn5, Ece1, Tnf, Btg1, Cldn16, App
